Phenotype: chemical compound accumulation: absent (trehalose)
Species: Saccharomyces cerevisiae S288C
Database: Saccharomyces Genome Database phenotype annotations
Parent terms: is a chemical compound accumulation: absent

Genes whose perturbation gives this phenotype (1):
- TPS1 (alpha,alpha-trehalose-phosphate synthase (UDP-forming) TPS1): null, homozygous diploid, SPO media, storage carbohydrate trehalose fails to accumulate 24 hours after induction of sporulation PMID:31960994; null, classical genetics, glucose-containing nitrogen starvation media, complete loss of trehalose accumulation after nitrogen starvation PMID:32240040
